N-acetyltransferase activity
Pseudomonas aeruginosa PAO1, Gene Ontology annotations

Catalysis of the transfer of an acetyl group to a nitrogen atom on the acceptor molecule.

Identifier: GO:0008080
Parent terms: is a acetyltransferase activity
Child terms with annotated genes: arylamine N-acetyltransferase activity (1); glucosamine-1-phosphate N-acetyltransferase activity (1); protein N-acetyltransferase activity (9)
Aspect: molecular function
Evidence codes: IBA biological aspect of ancestor; IEA electronic annotation

Genes annotated directly (2):
- PA0478 (N-acetyltransferase): enables, IBA; IEA
- rimI (peptide n-acetyltransferase RimI): enables, IEA

Genes annotated directly: enables, IBA (10):
- PA3368 (acetyltransferase)
- PA2631 (acetyltransferase)
- PA0115 (hypothetical protein)
- PA4794 (hypothetical protein)
- PA3127 (hypothetical protein)
- PA4166 (acetyltransferase)
- PA5432 (acetyltransferase)
- PA1885 (hypothetical protein)
- PA1377 (hypothetical protein)
- PA4114 (spermidine acetyltransferase)

Further genes annotated to more specific terms (10):
- glmU (bifunctional glucosamine-1-phosphate acetyltransferase/N-acetylglucosamine-1-phosphate uridyltransferase)
- PA1428 (hypothetical protein)
- PA2544 (hypothetical protein)
- PA3248 (hypothetical protein)
- PA4827 (arylamine N-acetyltransferase)
- PA4863 (hypothetical protein)
- PA4978 (hypothetical protein)
- PA5433 (hypothetical protein)
- pauA (pimeloyl-CoA synthetase)
- rimJ (ribosomal protein alanine acetyltransferase)
